# RPS6KA3 (ribosomal protein S6 kinase A3)

Organism: Homo sapiens
Source: KEA3, ARCHS4.coexp library
Content: genes co-expressed with the kinase across public RNA-seq samples

Co-expressed genes (300):
MAN1A1, ASXL2, PPP6R1, SLC12A6, CYBB, UHMK1, TLR4, PEG3, EIF4B, SPOPL, ASGR1, PRKAA1, KMT2D, SERPIND1, ASGR2, RASSF3, AFF1, SERPINA11, MARF1, MBNL1, CTSS, UBR4, STAT5B, AFP, TMEM181,
PARP4, GK, PLOD2, SMCR8, NIBAN1, MED13L, OGT, PTBP3, PAH, SSH2, IGFBP1, TPT1, PCGF5, TRANK1, TLR8, SERPINA1, MAN2A1, ITIH3, AHSG, SEMA4G, ELP1, CD46, CEMIP2, PATL1, SERPINA7,
MGAT4A, ASXL1, DHRS2, IGF2R, PICALM, IQGAP1, LMAN1, FMO5, IGF2, F5, KDM7A, PAK2, GNS, FGL2, AGFG1, PCSK9, SERPINA5, HDLBP, SP5, LCP2, TAP2, BLTP2, LNPEP, RBL2, CNOT1,
MAP3K2, CD302, HIPK3, AGFG2, MOGS, LRP5, EGLN1, CAST, ETS1, UTRN, ELK4, CFI, ADGRG6, APOH, ITPR2, SORL1, IL13RA1, VPS54, ATP13A3, MATN3, AKNA, NID1, SP1, HSD17B11, PBX2,
MST1, IGSF1, SEC23A, USP24, PROC, STRN, DPP4, GIMAP8, TRAM1, APOM, DUSP9, STT3B, WIPF1, GVINP1, NOTUM, CPD, SLC7A6, ANO6, DOCK11, AHNAK, ERAP1, ITIH2, ALB, CCDC183, ROCK2,
PHKA2, VIL1, TRIP12, CEACAM1, MAPK14, MLLT6, APOB, NOMO2, TM9SF4, RELN, TMED5, PI4K2B, GLS, PCNX1, DOCK2, RNF169, GSPT1, ESYT2, SLC17A9, VPS13A, WDR82, ISY1-RAB43, AHR, NCOA4, LRRK2,
RAB17, HNF4A, TRIM25, ABCC1, PTPRC, FGFR4, FREM1, F2, SNTB1, ACIN1, SEC24A, C2, CP, ST6GAL1, RRBP1, F10, HLF, A1CF, NUFIP2, UGGT1, DOCK8, PANK3, FURIN, SOS2, HS2ST1,
MAP3K1, ATXN1L, RPL23AP42, NBR1, LPIN2, HIVEP2, H6PD, RAD23B, RNF128, GLUD1, FGG, BIRC6, MSN, ZDHHC20, DDX17, ATRN, AMBP, SMG1, STK10, COL27A1, LPGAT1, ARHGAP30, KDM2A, PDE3B, WNK1,
ATM, TGOLN2, MST1P2, RAPGEF1, LCP1, USP7, IL6R, BPIFB2, GNA13, TAB3, SMLR1, ACSL4, NKD1, TF, TBC1D4, USP12, EML4, PRKAB2, FGA, TGFBR2, CHST15, SLC6A6, SUN2, C4A, NR5A1,
CMPK1, SLC39A14, KHNYN, FNDC3B, ARFGEF2, STK4, STAT6, A2M, KLB, VPS13C, DDI2, AGT, KLF13, CYTH1, C5, ENTPD5, MCL1, ELF4, DNM2, MTTP, DENND11, ATP11A, SMCHD1, SELENOP, PTPRJ,
SOAT2, GPC3, ATP11B, SEPTIN9, NOP9, CPPED1, GSR, WDR26, TLN1, MBNL3, SLC5A9, TXNIP, ADCY7, EHBP1L1, FAM120A, SERPINF2, ACTR2, FABP1, TM9SF3, ACADSB, HECTD1, UBE3C, LASP1, IPO7, APOL6,
SUPT6H, BAZ2A, IL6ST, DIAPH1, CNOT11, DNAJC13, ZDHHC5, EPB41, IKZF1, PPTC7, TBC1D2B, TJP2, ABCC2, TMEM131, PLXNC1, CHGA, DQX1, SLC7A2, MYH9, CAB39, SRRM2, TRIM15, C3, TMEM123, TEP1
